Relations of Homo sapiens SERF2 in MSigDB transcription factor motif sets, through Pathway Commons

SERF2 has its expression controlled by LMO2; MYOD1; REPIN1; TCF3; ZEB1.